Organism: Candida albicans SC5314
Source: Gene Ontology annotations
Aspect: biological process
Evidence codes: IDA direct assay; IEA electronic annotation; IGI genetic interaction; IMP mutant phenotype; ISS sequence or structural similarity

Genes annotated directly (7):
- UPC2 (Upc2p): acts upstream of or within, IMP PMID:18487346
- TCC1 (Tcc1p): acts upstream of or within, IMP PMID:16998076
- SWC4 (Swc4p): acts upstream of or within, IEA
- RFG1 (HMG domain-containing transcriptional repressor): acts upstream of or within, IMP PMID:15814840
- NRG1 (Nrg1p): acts upstream of or within, IMP PMID:11532939; IMP PMID:15814840; IMP PMID:11737641; IMP PMID:11532938; 1 more
- MIG1 (transcription factor): acts upstream of or within, IMP PMID:11737641
- TUP1 (chromatin-silencing transcriptional regulator): acts upstream of or within, IMP PMID:15814840; IMP PMID:11737641; IMP PMID:11532938; IGI with SGD:S000000680 PMID:9204892; 1 more

Further genes annotated to more specific terms (43):
- CKA1 (casein kinase 2 catalytic subunit)
- SFU1 (Sfu1p)
- CAALFM_CR02430CA (uncharacterized protein)
- HRK1 (putative serine/threonine protein kinase)
- GLN3 (nitrogen-responsive transcriptional regulator)
- HST3 (NAD-dependent histone deacetylase)
- TSA1B (Tsa1bp)
- MTLALPHA2
- CYR1 (adenylate cyclase)
- CMK2 (calmodulin-dependent protein kinase)
- SWI4 (SBF complex DNA-binding subunit)
- SFL1 (Sfl1p)
- EFG1 (KilA-N domain-containing central transcriptional regulator EFG1)
- HIR3
- GPA2 (guanine nucleotide-binding protein subunit alpha)
- SSN6 (transcription regulator)
- CUP9 (transcription factor CUP9)
- GAT1 (Gat1p)
- CAALFM_C306150WA (uncharacterized protein)
- CKB2 (casein kinase 2 regulatory subunit)
- OPI1 (transcriptional regulator)
- SFP1 (zinc-coordinating transcription factor)
- CAALFM_C111690WA (uncharacterized protein)
- CAALFM_CR06780WA (uncharacterized protein)
- SKO1 (Sko1p)
- HAP43 (Hap43p)
- ZCF21 (Zcf21p)
- TPK2 (cAMP-dependent protein kinase catalytic subunit)
- CAALFM_C101300WA (uncharacterized protein)
- SIN3 (transcriptional regulator)
- TRA1 (histone acetyltransferase)
- TSA1 (thioredoxin peroxidase)
- ASH1 (DNA-binding transcription repressor)
- CAALFM_C602690CA (uncharacterized protein)
- SHA3 (putative serine/threonine protein kinase)
- GZF3 (Gzf3p)
- MAF1 (RNA polymerase III-inhibiting protein)
- ZCF32 (Zcf32p)
- CAALFM_C204130WA (Rpd3L histone deacetylase complex subunit)
- EFH1 (KilA-N domain-containing transcriptional regulator EFH1)
- MTLA1 (Mtla1p)
- SSN3 (cyclin-dependent serine/threonine protein kinase)
- RFX2 (Rfx2p)

GO term: negative regulation of DNA-templated transcription
Any process that stops, prevents, or reduces the frequency, rate or extent of cellular DNA-templated transcription.
Identifier: GO:0045892
Synonyms: down regulation of transcription, DNA-dependent; down-regulation of transcription, DNA-dependent; downregulation of transcription, DNA-dependent; negative regulation of cellular transcription, DNA-dependent; negative regulation of transcription, DNA-dependent; negative regulation of transcription, DNA-templated
Parent terms: is a regulation of DNA-templated transcription; is a negative regulation of RNA biosynthetic process
Regulates: negatively regulates DNA-templated transcription
Child terms with annotated genes: negative regulation of transcription by RNA polymerase II (47); negative regulation of transcription by RNA polymerase III (1)
